Chironex fleckeri: curated Gene Ontology annotations
Source: UniProt-GOA
Evidence codes: EXP inferred from experiment

extracellular region (cellular component, GO:0005576)
- T1PRE3 (Toxin CfTX-A): located in, EXP PMID:25793725; located in, EXP PMID:24403082
- A7L035 (Toxin CfTX-1): located in, EXP PMID:17688901; located in, EXP PMID:25793725
- A7L036 (Toxin CfTX-2): located in, EXP PMID:17688901; located in, EXP PMID:25793725
- T1PQV6 (Toxin CfTX-B): located in, EXP PMID:24403082; located in, EXP PMID:25793725

nematocyst (cellular component, GO:0042151)
- T1PRE3: located in, EXP PMID:25793725; located in, EXP PMID:24403082
- A7L035: located in, EXP PMID:25793725; located in, EXP PMID:17688901
- A7L036: located in, EXP PMID:25793725; located in, EXP PMID:17688901
- T1PQV6: located in, EXP PMID:24403082; located in, EXP PMID:25793725
